Organism: Homo sapiens
Source: Enrichr library Rummagene kinases
Set type: gene sets mined from supplementary tables of open-access papers
Resource: https://rummagene.com/

Genes (24):
CXCR4, INSIG1, RRAGD, TREM1, HILPDA, ARID5A, STC1, MSANTD3, CTSK, P4HA1, JMJD6, ALDOC, ENO2, ZNF143, PCBP3, PTX3, ORC1, ANKRD37, CLK1, PFKFB4, CA9, RAB20, ATP8B3, RHOB

Set: PMC10014068-ACEL-22-e13766-s001.xlsx-HIFA Venn Diagram-sgHIF1A PLK4 Vs Cont PLK4 PLK4
Study: PMC10014068
